GO term: AMPylase activity
Species: Macaca mulatta
Database: Gene Ontology annotations
Description: Catalysis of the reaction: ATP + protein = diphosphate + adenylyl-protein; mediates the addition of an adenylyl (adenosine 5'-monophosphate; AMP group) to L-serine, L-threonine, and L-tyrosine residues in target proteins.
Identifier: GO:0070733
Synonyms: adenosine monophosphate-protein transferase activity
Parent terms: is a adenylyltransferase activity
Aspect: molecular function
Evidence codes: IEA electronic annotation

Genes annotated directly (2):
- SELENOO (selenoprotein O): enables, IEA
- FICD (FIC domain protein adenylyltransferase): enables, IEA
